Organism: Schizosaccharomyces pombe
Source: PomBase single-locus phenotype annotations

Genes whose perturbation gives this phenotype (7):
- hip1 (histone chaperone Hip1): hip1delta (deletion, Other) PMID:25602522; hip1delta (deletion, Other) PMID:33511417
- hos2 (class 1 histone deacetylase Hos2): hos2delta (deletion, Chromatin immunoprecipitation experiment) PMID:16079916
- hrp3 (CHD family chromatin remodeller Hrp3): hrp3delta (deletion, Other) PMID:23032292
- hst2 (histone deacetylase, Sirtuin family, NAD-dependent Hst2): hst2delta (deletion, Chromatin immunoprecipitation experiment) PMID:17446861
- hst4 (histone deacetylase, Sirtuin family, NAD-dependent Hst4): hst4delta (deletion, Chromatin immunoprecipitation experiment) PMID:17446861
- pob3 (histone H2A-H2B chaperone, FACT complex subunit Pob3): pob3delta (deletion, Other) PMID:23032292
- sir2 (histone deacetylase, Sirtuin family, NAD-dependent Sir2): sir2delta (deletion, Chromatin immunoprecipitation experiment) PMID:16079916

Further genes annotated to more specific terms (7):
cbp1, clr4, clr3, asf1, top1, bqt4, mit1

Phenotype: decreased nucleosome occupancy
A cellular process phenotype observed in the vegetative growth phase of the life cycle in which nucleosome occupancy is lower than normal at one or more specific sites. Nucleosome occupancy measures the tendency for DNA in a given region to be packaged into nucleosomes.
Identifier: FYPO:0004491
Synonyms: decreased nucleosome occupancy during vegetative growth; reduced nucleosome occupancy
Parent terms: is a abnormal nucleosome positioning
Child terms with annotated genes: decreased nucleosome occupancy in euchromatin (4); decreased nucleosome occupancy at centromere central core (1); decreased nucleosome occupancy at 5S rRNA genes (1); decreased nucleosome occupancy at tRNA genes (1); decreased nucleosome occupancy at silent mating-type cassette (3); decreased nucleosome occupancy at long terminal repeat (2); decreased nucleosome occupancy at centromeric heterochromatin (2); decreased nucleosome occupancy in gene body (1)
